# PMC3369932-pgen.1002751.s026.pdf-44-ZNF589 ZNF589

Organism: Homo sapiens
Source: Enrichr library Rummagene transcription factors
Set type: gene sets mined from supplementary tables of open-access papers
Resource: https://rummagene.com/

Genes (35):
NAA16, PDE4DIP, SEC63, ATAD2, SLC35D1, FXR1, SMARCA4, SIKE1, TXLNG, ADGRA3, MAGT1, DTWD1, NUCKS1, SNX29, TTBK2, ST7, MED23, SNX29P2, GSPT1, ARHGAP24, MST1, LNPEP, MST1L, SP1, TRIM23,
SMARCB1, WDR4, LBH, TMEFF2, ANTXR2, LMCD1, DUSP10, SEMA3C, TOB1, EVA1B

Study: PMC3369932
